Transcription factor: KANSL1 (KAT8 regulatory NSL complex subunit 1)
Species: Homo sapiens
Database: TransmiR v3, ChIP-seq

Level 2: binding at a promoter supported by high-throughput data (4):
hsa-mir-3192, hsa-mir-4295, hsa-mir-4727, hsa-mir-4730
